# Atrial Fibrillation

Organism: Homo sapiens
Source: Harmonizome dataset CTD Gene-Disease Associations
Set type: disease
Association: gene-disease associations by manual literature curation
Measurement: association by literature curation

A heart conduction disease that is characterized by uncoordinated electrical activity in the heart's upper chambers (the atria), which causes the heartbeat to become fast and irregular and has symptoms palpitations, weakness, fatigue, lightheadedness, dizziness, confusion, shortness of breath and chest pain. (Human Disease Ontology, DOID_0060224)

Genes (440):
ACE, PRRX1, VWF, NKX2-5, SCN10A, NPPB, ZFHX3, DES, CAV1, CAV2, WNT8A, SYNE2, KCNE2, EDN1, KCNA5, HTR4, NOS3, SELE, SCN5A, KCNN3, HCN4, AOPEP, SOX5, TNF, KCNH2,
MAPK3, MAPK1, CASP3, IL6, REN, ABCB1, FOS, NPPA, BCL2, CYP3A4, SLC22A2, BAX, VEGFA, TGFB1, CAT, IL1B, AKT1, ADRB1, AGT, CYP2D6, SLC22A1, MMP9, ADRB2, CCL2, NOS2,
BDNF, IL10, EGR1, FAS, BCL2L1, PTGS2, CYP2C9, FGF2, CALCA, TP53, JUN, CXCL8, POMC, PRL, CASP9, CASP7, EGFR, CYP1A2, NFKBIA, IL4, SLC22A3, VCAM1, ICAM1, SPP1, MAPK14,
SOD2, HMOX1, SOD1, MPO, GNAS, GFAP, CYP2C8, FASLG, PARP1, RELA, CDKN1A, NUPR1, RYR2, INS, CREB1, CASP8, ADRB3, ABCC3, CRH, GJA1, AVP, MMP2, MYC, CACNA1C, IL1A,
IFNG, ATP2A2, HTR1A, FKBP1B, GSK3B, NFKB1, APOE, TIMP1, APP, DRD2, PRKCD, CYP3A5, ALDH1A1, DRD1, ODC1, GSTP1, IL2, NR3C1, TNFSF10, CES2, TNFRSF1A, LEP, BAD, RAC1, CDK2,
CASP1, ASNS, ABCB11, ARRB2, F2, CCND3, NR1I2, NOS1, SLC2A3, OXT, KCND2, NPY, FOSB, ABCG2, ASAH1, IGF1, COL1A1, ABCC2, SGK1, SLC22A4, DDIT3, MAP2K1, KCND3, CASP2, BNIP3,
ALB, SERPINE1, HIF1A, G6PD, BIRC5, CCND1, STAT3, CLU, CD40LG, TNFRSF10B, CDKN1B, BCL2L11, XIAP, GAST, MYL9, RAF1, ABCC1, TAGLN, TAC1, CYCS, CTNNB1, F3, NGF, PTGS1, INHBE,
EDNRA, CCL3, CAMK2A, H2AX, PLAT, FGF1, MAPK8, ADRA1B, CASP6, PRKCE, IL12B, PENK, FN1, VIM, SLC22A5, E2F3, THBS1, MCL1, CYBB, UGT1A1, PLAU, CCNB1, ABCC4, DUSP1, PPARA,
CDK1, RB1, ANXA1, TH, LPL, PIGA, EDNRB, IL1RN, OPRM1, BAK1, MAOA, CXCL1, PCNA, PRKCA, GRK2, ACTA2, BDKRB2, CRP, CCN2, CTSB, HGF, S100A9, GAPDH, CYP1A1, TLR4,
ATF3, IGF1R, CALR, UCHL1, MMP3, SLC8A1, RBM17, RGS2, PLA2G4A, RPS6KB1, HSPA5, APAF1, PTK2, ARRB1, KNG1, CCL5, PDE4B, BIRC2, AGTR1, FHL1, GH1, CREM, KLF4, PPARG, MYH6,
TRPV1, OPRD1, LHB, LSS, NRP1, LDLR, COL3A1, GPX3, TGFB2, ISG15, TYMP, HTR1B, GATA4, EIF4EBP1, HMGB1, SNCA, SLC2A1, FLT1, IKBKB, PXN, CASP12, CXCR4, MMP1, CTSL, E2F1,
JUNB, FDFT1, ARC, PECAM1, HMGCS1, UCP1, EGR2, CSF2, EIF4E, KIF3A, TRAF2, EZR, HRAS, DEPP1, CEBPB, SQSTM1, WIPI1, CDC42, HSP90AA1, KCNJ3, GPX1, CHRNA4, PKM, PRKCB, MAPK7,
ANGPT1, ITGB1, STAR, MDM2, SMAD3, EPO, GEM, IL13, RHOA, BBC3, CDK4, VIP, CCNG2, APOB, HSPB1, TNNI3, HOMER1, ATP1A1, MAP2K2, CYP2E1, KDR, CFLAR, TRPC1, MTOR, LTBR,
GAD1, BECN1, BID, TSC22D3, FOXO1, CYC1, EGF, CHEK2, CCNA2, OLR1, CITED2, BRCA1, AQP4, CKM, SLC9A1, OPRL1, CAPN1, EEF2, CDKN2A, HSPA8, HPCA, NCF1, CNR1, PER1, SLC29A1,
DUSP8, CFTR, EFNB3, SELL, IL12A, ERBB2, CYP2C19, LEPR, BTG2, SP1, ID2, BMPR2, SCT, GAL, C3, ADORA1, PRDX2, NBN, CD44, NAIP, DDIT4, TP53INP1, BDH1, CAPN2, PHYH,
ABCC5, TXN, CDC25A, ABL1, FGF5, TGFBR2, PDGFB, GDNF, LDHA, TNFSF11, CIDEB, BTG3, FASN, GSTO1, PHGDH, TNFRSF11B, HSPA1A, VDAC1, HTR2C, MFN2, TNFSF13, S100B, RBBP4, HTR2A, MSH2,
NINJ1, SERPINA3, CYP1B1, CXCL10, GAP43, NR4A1, HLA-F, APOBEC3C, ITGB3, CALB1, CCNE1, ACO2, MYH7, SCD, DFFA, BAG1, GNAI2, ACE2, DHCR24, ID1, CXCL5, CCN1, RRM2, CYP2B6, STAT6,
GAMT, OPRK1, DIABLO, IGFBP2, SRC, EFNA2, DBH, HDAC1, SMAD2, NTRK2, GCLM, ADORA2A, LIF, INSIG1, HINT1

Link: http://ctdbase.org/detail.go?type=disease&acc=MESH:D001281
